G-quadruplex RNA binding
Gallus gallus, Gene Ontology annotations

Binding to a G-quadruplex RNA structure, in which groups of four guanines adopt a flat, cyclic hydrogen-bonding arrangement known as a guanine tetrad.

Identifier: GO:0002151
Synonyms: G quadruplex binding; G quartet RNA binding
Parent terms: is a RNA binding
Aspect: molecular function
Evidence codes: IBA biological aspect of ancestor; IEA electronic annotation

Genes annotated directly (2):
- DHX30 (DExH-box helicase 30): enables, IBA
- DHX36 (DEAH-box helicase 36): enables, IBA; IEA

Genes annotated directly: enables, IEA (4):
A0A8V0YCN8 FMR1 LIN28A MCRS1
